# SBC-1

Organism: Homo sapiens
Source: Harmonizome dataset GDSC Cell Line Gene Expression Profiles
Set type: cell line
Association: gene-cell line associations by differential expression of gene across cell lines
Measurement: gene expression by microarray

Human small cell lung cancer cell line. (BRENDA Tissue and Enzyme Source Ontology, BTO_0005442)

High expression (257):
ARL4D, RASSF9, AGAP1, DGKB, NTS, ACR, FKBP1B, INPPL1, PTH, PFN2, ELMO1, HNRNPDL, KCNMB2, SLC35F5, CACNA2D1, KCNA1, MYBPC1, SCGB1D1, TRIM36, EIF4A2, DCX, GRIA2, MAPRE3, TNNI3, CCNI,
FOLR2, KCNG2, CEP97, ELP4, MCTP2, RBBP4, RBX1, TOPBP1, IFT57, RIF1, GAD2, ERO1B, KIF1A, CDH12, FGF12, MED28, CHN2, MMRN1, FZD9, FANCL, GRIN2D, SINHCAF, CYP19A1, LRP6, PDGFD,
SEM1, PSMB2, AMPH, POLR3K, AMBN, ZNF460, CHRNA5, TRGV5, OPN1SW, ROBO1, ZNF154, AGMAT, ANKRD26, DLX5, HLTF, COX17, KIF2A, STXBP5L, GNG4, CALM1, RIC8B, TEKT2, ABI2, MRPL3, SEC22A,
NOL4, TSHR, PRSS2, SLC22A7, MSH6, CFHR4, RPF1, CD47, KLHL23, ACSL6, GREM1, SETD4, SCN1A, RFC4, NPPA, DYNC1I1, SRSF4, YEATS2, ZNF141, BTG3, LSAMP, CTNNA2, CD101, AKT3, RLN1,
PHTF2, NASP, PIK3CA, RYR3, DLX2, CSNK1G3, NUP205, COCH, EXOC5, STXBP6, RIC3, PCCA, KIDINS220, ZNF480, GADD45G, HTATSF1, HMX1, CHEK1, TAGLN3, MAP2, PDE8B, LSM7, OR2H2, CCNA1, PPFIA2,
IMMT, HRG, CEP112, RASL11B, KIR2DL1, LRIT1, MEST, KCNH7, UBE2NL, GRIA1, HTR3A, CBX2, PNLIP, ZNF180, DTX3, SCD5, CRABP1, BICDL1, SNRNP40, ZNF207, MAML3, TGM3, GRM2, EMX2, SCGB2A1,
LPGAT1, TUBB3, IRGC, MPL, BTRC, MAP3K13, B3GALNT1, FAM153A, DUSP8, DCLK1, ACTL6A, TTLL7, PAK3, RAN, SLC12A1, CRMP1, CXADR, PRSS3P2, OPRPN, ADCY8, KNL1, DNALI1, MYO3A, P2RY4, EPB41,
PCDHB17P, CYTH2, PRKRA, DONSON, CHD7, LGI2, REV1, STMN2, CDC7, UBE2N, LILRB5, DYRK1B, PIPOX, TRA2B, TUBA1B, JPT1, ELAVL2, WFDC8, ZNF35, GAB1, RNASEH2A, ZNF606, PCYT1B, CLSTN2, MFN1,
FOXG1, PIK3R4, CACNA1F, CNTNAP2, NCAPG, MRPL42, MARCHF1, SPIDR, CAND1, LORICRIN, TEF, RAB3A, EIF4G2, PDE1A, AKAP4, ATP2A2, IFNA16, PPP5C, TMSB15A, DCHS2, MAGEC1, LYRM4, GNAT2, ELAPOR1, MSH2,
RAB30, SGF29, FSHB, ZNF334, TLL1, FABP6, NAT8B, APBB2, MTMR2, TP53BP2, FRAS1, THAP9, MARCKSL1, INSM1, SYT1, ZNF134, ZBP1, PAX6, SYNGR4, DDC, RNF126, RMST, PVALB, ZMAT4, GTF3C4,
MTX2, LPA, GUCY1A2, SNHG14, FZD3, PAQR5, RBFOX1

Low expression (205):
NFAT5, XPC, NQO2, SMAD3, TTBK2, MRPS10, CMTM6, UBR2, OGFOD1, ACAA1, CDKAL1, IER3, TMA7, OSTM1, DUS2, ERBB2, MRPS18B, GLG1, SSR1, MIPEP, H2AC6, KSR1, RBL2, HAB1, EDC4,
ZDHHC7, MAPK14, ETV5, DOCK6, CBX7, LRRC23, SLC1A5, TRIOBP, UFL1, CES2, TRAM2, GSTM4, PGM3, ELOVL1, NIPAL3, PRKCE, RNF216, PPARD, BCL2L13, DGCR11, CHST12, POLR2A, IFITM2, SLC61A1, CMTR1,
TRADD, TRIP6, STYXL1, VPS13D, CERT1, STX16, PANK4, GRN, SERPINB6, MTHFSD, HIRA, RIN1, MAN1B1, ECE1, STK38, SLC10A3, FUT6, PLXDC1, SUN2, CAPZB, HERC4, IKBKE, RER1, DHX16, GRINA,
ASB13, MPG, CTNS, ERCC5, SIRT5, PNRC1, AFG3L2, CTDP1, CCND3, MICOS10P1, FOSL1, NEDD9, TMEM43, FOXO1, SPG7, DDX19A, RBM5, RELB, ANKRD28, IP6K1, JOSD1, POLR1C, ADCY7, IGF2R, ZNF318,
SETD1B, DXO, MYO1C, PDCD4, PHF7, CA1, RAB5B, SNU13, PDCD2, RBKS, TNFRSF10B, SDF4, SLC31A2, NUP43, QSOX1, POLD4, RAB35, WBP2, SERPINA1, EHD1, MSN, TCIRG1, BAHD1, EN1, MSH5,
SMARCD2, GOT2, MTRR, KIF1C, TSC22D3, SOCS1, BAG6, SLC7A8, PLEKHM2, SYF2, PEX3, BCAS4, PTPRE, EMC1, MPC1, SLC43A1, CAV1, RXRB, BTN3A1, HMGCL, LIN7B, TRIM5, LRRC41, SLC9A5, TMBIM1,
RNMT, CEBPB, ATP6V1E1, CSPP1, RETSAT, MST1L, NECAB3, WDR46, TUT7, ACADVL, MRTFA, RANBP10, CERS2, PLOD1, PARP16, CLN5, TNKS2, EP300, REST, UTY, ICAM3, FLII, NME6, ITGAL, VAMP3,
SHC1, STOML1, CD9, ZFP36L1, RNF39, EFCAB14, PSMB10, ATF6, IFT20, ITM2C, PIGV, LAMP1, TST, DHRS1, YIPF3, TIMM50, TMEM115, METTL8, ZNF217, SH3BGRL, CNPY3, ZC3H12A, CAPN2, GTF2H4, RANBP9,
TRAF3, GNL1, TPD52L2, DECR1, TMC7
